GO term: histone H3K9 deacetylase activity, NAD-dependent
Species: Saccharomyces cerevisiae S288C
Database: Gene Ontology annotations
Description: Catalysis of the reaction: histone H3 N6-acetyl-L-lysine (position 9) + NAD+ + H2O = histone H3 L-lysine (position 9) + 2''-O-acetyl-ADP-D-ribose + nicotinamide. This reaction transfers an acetyl group attached to a lysine residue in H3K9 to NAD, producing nicotinamide.
Identifier: GO:0046969
Synonyms: NAD-dependent H3-K9 histone deacetylase activity; NAD-dependent histone deacetylase activity (H3-K9 specific); NAD-dependent histone H3K9 deacetylase activity
Parent terms: is a histone deacetylase activity, NAD-dependent; is a histone H3K deacetylase activity
Aspect: molecular function
Evidence codes: IBA biological aspect of ancestor; IDA direct assay

Genes annotated directly (2):
- HST1 (histone deacetylase HST1): enables, IBA
- SIR2 (NAD-dependent histone deacetylase SIR2): enables, IDA PMID:10693811; IBA
